Organism: Rattus norvegicus
Source: Gene Ontology annotations
Aspect: molecular function
Evidence codes: IDA direct assay; IEA electronic annotation; IMP mutant phenotype; ISO sequence orthology; ISS sequence or structural similarity

Genes annotated directly (5):
- Gria2 (glutamate ionotropic receptor AMPA type subunit 2): enables, ISO
- Grik1 (glutamate ionotropic receptor kainate type subunit 1): enables, IDA PMID:1977421
- Grik2 (glutamate ionotropic receptor kainate type subunit 2): enables, ISS; IEA; ISO
- Grin2a (glutamate ionotropic receptor NMDA type subunit 2A): contributes to, IMP PMID:9425000
- Grin2b (glutamate ionotropic receptor NMDA type subunit 2B): enables, IDA PMID:1350383

Complexes and other annotated entities (5):
- NMDA receptor complex, GluN1-GluN2A: enables, IDA PMID:19793963
- NMDA receptor complex, GluN1-GluN2A-GluN2B: enables, ISS
- NMDA receptor complex, GluN1-GluN2B: enables, IDA PMID:19793963
- NMDA receptor complex, GluN1-GluN2C: enables, IDA PMID:19793963
- NMDA receptor complex, GluN1-GluN2D: enables, IDA PMID:19793963

Further genes annotated to more specific terms (2):
- Slc17a7 (solute carrier family 17 member 7)
- Slc1a7 (solute carrier family 1 member 7)

GO term: extracellularly glutamate-gated ion channel activity
Enables the transmembrane transfer of an ion by a channel that opens when glutamate is bound by the channel complex or one of its constituent parts on the extracellular side of the plasma membrane.
Identifier: GO:0005234
Synonyms: extracellular-glutamate-gated ion channel activity
Parent terms: is a excitatory extracellular ligand-gated monoatomic ion channel activity
Child terms with annotated genes: extracellularly glutamate-gated chloride channel activity (2)
